Archaeoglobus profundus DSM 5631: curated Gene Ontology annotations
Source: UniProt-GOA
Evidence codes: EXP inferred from experiment

cytoplasm (cellular component, GO:0005737)
- mvhD (F420-non-reducing hydrogenase iron-sulfur subunit D): located in, EXP PMID:15009189
- mvhA (F420-non-reducing hydrogenase iron-sulfur subunit A): located in, EXP PMID:15009189
- hdlC (Heterodisulfide reductase subunit C-like protein): located in, EXP PMID:15009189
- mvhG (F420-non-reducing hydrogenase iron-sulfur subunit G): located in, EXP PMID:15009189
- hdlB (Heterodisulfide reductase subunit B-like protein): located in, EXP PMID:15009189
- hdlA (Heterodisulfide reductase subunit A-like protein): located in, EXP PMID:15009189

membrane (cellular component, GO:0016020)
- hmeD (Hdr-like menaquinol oxidoreductase iron-sulfur subunit): located in, EXP PMID:15009189
